microRNA set: CCNG1
Species: Homo sapiens
Database: miEAA, NPInter mature

microRNAs (149):
- hsa-miR-151a-3p
- hsa-miR-100-5p
- hsa-miR-3143
- hsa-miR-519b-3p
- hsa-miR-3129-5p
- hsa-miR-106a-3p
- hsa-miR-92b-3p
- hsa-miR-21-3p
- hsa-miR-30c-1-3p
- hsa-miR-424-5p
- hsa-miR-4301
- hsa-miR-299-3p
- hsa-miR-155-3p
- hsa-miR-519a-3p
- hsa-miR-1266-5p
- hsa-miR-194-5p
- hsa-miR-494-3p
- hsa-miR-452-3p
- hsa-miR-607
- hsa-miR-2052
- hsa-miR-340-5p
- hsa-miR-454-3p
- hsa-miR-498-5p
- hsa-miR-645
- hsa-miR-302c-3p
- hsa-miR-34b-3p
- hsa-miR-30e-3p
- hsa-miR-423-5p
- hsa-miR-590-3p
- hsa-miR-877-3p
- hsa-miR-200a-3p
- hsa-miR-361-3p
- hsa-miR-802
- hsa-miR-889-3p
- hsa-miR-182-3p
- hsa-miR-338-3p
- hsa-miR-27a-3p
- hsa-miR-4289
- hsa-miR-5195-3p
- hsa-miR-130a-3p
- hsa-miR-519e-3p
- hsa-miR-16-1-3p
- hsa-miR-181d-5p
- hsa-miR-449c-3p
- hsa-miR-329-3p
- hsa-miR-4310
- hsa-miR-96-5p
- hsa-miR-330-3p
- hsa-miR-2117
- hsa-miR-503-3p
- hsa-miR-363-3p
- hsa-miR-129-5p
- hsa-miR-18b-5p
- hsa-miR-138-2-3p
- hsa-miR-362-3p
- hsa-miR-203a-3p
- hsa-miR-199b-5p
- hsa-miR-3119
- hsa-miR-145-3p
- hsa-miR-4262
- hsa-miR-199b-3p
- hsa-miR-7-2-3p
- hsa-miR-30d-3p
- hsa-miR-512-3p
- hsa-miR-16-2-3p
- hsa-miR-4291
- hsa-miR-640
- hsa-miR-449a
- hsa-miR-30b-3p
- hsa-miR-141-3p
- hsa-miR-181b-5p
- hsa-miR-3529-5p
- hsa-miR-655-3p
- hsa-miR-103a-2-5p
- hsa-miR-30a-3p
- hsa-miR-302b-3p
- hsa-miR-489-3p
- hsa-miR-9-5p
- hsa-miR-18a-3p
- hsa-miR-105-3p
- hsa-miR-142-3p
- hsa-miR-497-3p
- hsa-miR-138-1-3p
- hsa-miR-128-3p
- hsa-miR-362-5p
- hsa-miR-103b
- hsa-miR-146b-5p
- hsa-miR-646
- hsa-miR-27b-3p
- hsa-miR-92a-1-5p
- hsa-miR-216a-3p
- hsa-miR-25-3p
- hsa-miR-485-3p
- hsa-miR-369-3p
- hsa-miR-922
- hsa-miR-515-3p
- hsa-miR-34c-5p
- hsa-miR-519c-3p
- hsa-miR-551b-3p
- hsa-miR-1304-5p
- hsa-miR-302d-3p
- hsa-miR-4295
- hsa-miR-34a-3p
- hsa-miR-603
- hsa-miR-1228-3p
- hsa-miR-199a-3p
- hsa-miR-32-3p
- hsa-miR-586
- hsa-miR-30c-2-3p
- hsa-miR-647
- hsa-miR-1271-3p
- hsa-miR-199a-5p
- hsa-miR-181b-3p
- hsa-miR-409-5p
- hsa-miR-23c
- hsa-miR-605-5p
- hsa-miR-4280
- hsa-miR-181c-3p
- hsa-miR-367-3p
- hsa-miR-543
- hsa-miR-195-3p
- hsa-miR-513a-3p
- hsa-miR-4316
- hsa-miR-23a-3p
- hsa-miR-532-3p
- hsa-miR-22-3p
- hsa-miR-148a-3p
- hsa-miR-1284
- hsa-miR-449b-3p
- hsa-miR-4307
- hsa-miR-15b-5p
- hsa-miR-3163
- hsa-miR-510-5p
- hsa-miR-144-3p
- hsa-miR-2054
- hsa-miR-181a-3p
- hsa-miR-4735-5p
- hsa-miR-23b-3p
- hsa-miR-323b-3p
- hsa-miR-1278
- hsa-miR-139-3p
- hsa-miR-616-3p
- hsa-miR-3188
- hsa-miR-3681-3p
- hsa-miR-374b-3p
- hsa-miR-582-3p
- hsa-miR-624-3p
- hsa-miR-488-3p
- hsa-miR-200a-5p
